Organism: Caenorhabditis elegans
Source: Alliance of Genome Resources curated wild-type expression

Genes expressed here (3):
- hlh-1 (Myoblast determination protein 1 homolog): (Nematoda Life Stage, RNA in situ) PMID:7607073
- fkh-2 (Forkhead box protein fkh-2): (Nematoda Life Stage, in situ reporter) PMID:11044397
- pha-1 (F-box domain-containing protein;FTH domain-containing protein): (Nematoda Life Stage, in situ reporter) PMID:7607088

Structure: Dppppp
Embryonic cell of pedigree Dppppp.
Identifier: WBbt:0006049
Parent terms: is a body wall muscle cell from D lineage; is a embryonic cell; is a DMR muscle
